DnaJ domain
Saccharomyces cerevisiae, YeastEnrichr library InterPro Domains 2019

Set type: genes whose proteins contain a domain or belong to a family

Genes (21):
JEM1 SCJ1 JAC1 PAM18 JID1 APJ1 MDJ2 DJP1 JJJ3 CAJ1 XDJ1 HLJ1 ZUO1 SEC63 SIS1 ERJ5 JJJ1 MDJ1 CWC23 JJJ2 YDJ1
